# tick-borne encephalitis

Organism: Homo sapiens
Source: Rat Genome Database disease ontology annotations
Evidence codes: IEP expression pattern

A viral infectious disease that results in inflammation located in brain, has material basis in Tick-borne encephalitis virus (Orthoflavivirus encephalitidis), which is transmitted by Ixodes ticks. The infection has symptom drowsiness, has symptom confusion, has symptom sensory disturbances, and has symptom paralysis.

Genes annotated directly (2):
- CD40LG (CD40 ligand): IEP PMID:16463218
- CD40 (CD40 molecule): IEP PMID:16463218

Identifier: DOID:0050175
Synonyms: Central European encephalitis; European Tick Borne Encephalitis; Far Eastern Russian Encephalitis; Far Eastern TBE; Louping Ill Encephalitis; Russian Spring Summer Encephalitis
Parent terms: is a Tick-Borne Diseases; is a Flavivirus Infections; is a Arbovirus Encephalitis
